Compound: prilocaine
Species: Homo sapiens
Database: DSigDB
Evidence: approved drug, PubChem bioassay activity

Targets (10):
- SCN9A (sodium voltage-gated channel alpha subunit 9)
- SCN11A (sodium voltage-gated channel alpha subunit 11)
- SCN8A (sodium voltage-gated channel alpha subunit 8)
- SCN4A (sodium voltage-gated channel alpha subunit 4)
- SCN3A (sodium voltage-gated channel alpha subunit 3)
- SCN2A (sodium voltage-gated channel alpha subunit 2)
- SCN5A (sodium voltage-gated channel alpha subunit 5)
- SCN1A (sodium voltage-gated channel alpha subunit 1)
- SCN7A (sodium voltage-gated channel alpha subunit 7)
- SCN10A (sodium voltage-gated channel alpha subunit 10)
